Organism: Homo sapiens
Source: Enrichr library Rare Diseases AutoRIF Gene Lists
Set type: genes associated with a disease
Resource: https://amp.pharm.mssm.edu/geneshot/

Genes (65):
ARC, AXIN2, BMP2, BMP4, BMP7, CCND1, CD44, CHSY1, CHUK, COL2A1, CPLANE1, CPO, DDX59, DLX5, DLX6, DVL1, DVL3, FAM20C, FGF10, FGF8, FGF9, FGFR2, FOXC2, FOXE1, GABRB3,
GAN, GPC3, GRHL3, GSK3B, IKBKB, INSC, IRF6, JAG2, KIF11, KRT14, MAPK1, MYF5, MYH3, NEB, NIPBL, OFD1, OSR2, PALM, PAM, PIP, PTPRF, PTPRS, RIPK4, SCD, SELL,
SFN, SHH, SMAD4, SMC1A, SOX10, SOX11, SOX9, SRI, TBX1, TBX22, TFAP2A, TFAP2C, TGFB3, WNT1, WNT5A

Gene list: Cleft tongue syndrome
